# ACCAGGC

Organism: Mus musculus
Source: miEAA, miRBase Seed family mature

microRNAs (1):
- mmu-miR-1911-3p
